YY1 human tf ARCHS4 coexpression
Homo sapiens, Enrichr library ARCHS4 TFs Coexp

Set type: genes whose expression correlates most with the named gene across public RNA-seq samples
Resource: http://amp.pharm.mssm.edu/archs4

Genes (299):
AC004386.4, AC005682.6, AC006509.7, ADGRF3, ALG1L15P, AMD1, ARGFX, ARHGAP11A, ARL4D, ATF4, ATP1B3P1, AURKC, B3GNT7, BCOR, BECN2, BICRA, BIK, BRD2, BRDT, BTN1A1, C19orf48P, C1DP2, CAD, CCAR1, CCDC57,
CCNA2, CCNB1, CCNE1, CDC20, CDC25A, CDC6, CDCA2, CDCA5, CDR2, CDT1, CFAP58, CH507-9B2.2, CHAF1A, CLSPN, CPEB1, CSNK1E, CTB-25J19.1, CXorf49, CXorf49B, DAZAP1, DDX21, DDX39B, DDX46, DHFR, DKC1,
DLX4, DNAJC15, DPPA2, DPPA3, DPPA3P2, DPRX, DUXA, DUXB, EEF1G, EEF2, EIF1AX, EIF3J, EIF4A2, ENTR1, ESPL1, ETF1, EXO1, EYA1, FAM151A, FAM162B, FAM53C, FBXO5, FOXR1, FRAT2, GATA6,
GATAD2A, GBP1P1, GFOD1, GINS3, GIP, GNL3, GPATCH3, GPATCH4, GTF3C4, HASPIN, HIC2, HJURP, HMMR, HNRNPAB, HNRNPCL1, HNRNPCL2, HNRNPCL3, HNRNPCL4, HNRNPD, HNRNPF, HNRNPL, HNRNPUL1, IL17B, IQGAP3, KAT7,
KHDC1L, KHDC1P1, KHDC3L, KHSRP, KIF2C, KLF17, KLHL15, KLLN, KPNB1, LEUTX, LMNB1, LMNB2, LSG1, LYPD4, MAJIN, MAZ, MBD3, MBD3L2, MBD3L3, MCM4, MDC1, MED26, METAP2, MFSD2A, MIS18A,
MKI67, MKRN4P, MT-ND1, MTA1, MTA2, MYBL2, NAA11, NAALADL2, NABP1, NANOGNB, NCAPD2, NFATC2IP, NOC2LP2, NOL9, NOP56, NOP58, NSA2, NUCKS1, NUFIP2, NUP153, NUP205, OOSP2, OVOL2, PABPC1, PABPN1,
PAWR, PCBP1, PCNA, PCNX2, PDCL3, PDGFA, PFAS, PIGX, PKD1L3, PLAG1, POLE, PPP1CC, PPP1R8, PPP4R3A, PRAMEF11, PRAMEF12, PRAMEF14, PRAMEF15, PRAMEF17, PRAMEF18, PRAMEF19, PRAMEF20, PRAMEF22, PRAMEF25, PRAMEF26,
PRAMEF27, PRAMEF4, PRAMEF5, PRAMEF6, PRAMEF8, PRAMEF9, PSPC1, PTBP1, PTGR3, RABGGTB, RACGAP1, RBMX, RCC1, RCC2, RFPL4A, RFPL4B, RFWD3, RHOXF2B, RNF215, RNPS1, RP11-1137G4.4, RP11-113I24.1, RP11-1217F2.22, RP11-154D6.2, RP11-20I20.1,
RP11-24B13.2, RP11-257K9.8, RP11-265D19.6, RP11-341D18.2, RP11-354K4.1, RP11-402P6.12, RP11-402P6.15, RP11-432M8.17, RP11-554D14.4, RP11-561N12.2, RP11-701H24.9, RP11-88I21.1, RP5-875O13.7, RP5-928E24.4, RPL10, RPL10A, RPL28, RPL29, RPL3, RPL4, RPL7A, RPS10, RPS12, RPS17, RPS2,
RPS20, RPS4X, RPS7P13, RPS8, RPSA, RRM2, RUMY2, RUMY3, RUMY4, SALL4, SCYL3, SERBP1, SETD1A, SETP5, SF1, SLC16A1, SLC25A48, SLC6A5, SMC1A, SMC4, SNAI1P1, SNHG32, SOX15, SPMIP9, SPPL2B,
SSX2, SSX2B, SSX4, SSX4B, TAF4B, TAFA3, TAS1R1, TCOF1, TEX19, TIMM50, TIMM8A, TMPO, TPRX1, TPRX2, TPT1, TPX2, TRIM28, TRIM53AP, TRIM60, TRIM75, TRIML2, UBA2, UBAP2, UBE2C, UBE2I,
UBE2S, URI1, USP1, USP7, VN2R19P, WBP1, WDR4, WDR5, WDR82, YPEL2, YRDC, YTHDF1, Z97634.3, ZIM3, ZNF296, ZNF534, ZNF581, ZNF598, ZNF679, ZNF688, ZNF723, ZNF735, ZSCAN4, ZSCAN5B
